# cellular response to tumor cell

Organism: Homo sapiens
Source: miEAA, miRPathDB GO Biological process mature

microRNAs (1):
hsa-miR-148b-3p
